extrinsic apoptotic signaling pathway
Homo sapiens, Harmonizome dataset GO Biological Process Annotations 2023

A series of molecular signals in which a signal is conveyed from the cell surface to trigger the apoptotic death of a cell. The pathway starts with either a ligand binding to a cell surface receptor, or a ligand being withdrawn from a cell surface receptor (e.g. in the case of signaling by dependence receptors), and ends when the execution phase of apoptosis is triggered. (Gene Ontology, GO_0097191)

Link: http://amigo.geneontology.org/amigo/term/GO_0097191
Set type: biological process
Association: gene-biological process associations from curated gene annotations
Measurement: association by literature curation

Genes (68):
- ACVR1B (activin A receptor type 1B)
- BAD (BCL2 associated agonist of cell death)
- BAG3 (BAG cochaperone 3)
- BAK1 (BCL2 antagonist/killer 1)
- BAX (BCL2 associated X, apoptosis regulator)
- BCL2 (BCL2 apoptosis regulator)
- BCL2A1 (BCL2 related protein A1)
- BCL2L1 (BCL2 like 1)
- BCL2L10 (BCL2 like 10)
- BCL2L2 (BCL2 like 2)
- BID (BH3 interacting domain death agonist)
- BLOC1S2 (biogenesis of lysosomal organelles complex 1 subunit 2)
- BOK (BCL2 family apoptosis regulator BOK)
- CASP10 (caspase 10)
- CASP2 (caspase 2)
- CASP8 (caspase 8)
- CASP8AP2 (caspase 8 associated protein 2)
- CD27 (CD27 molecule)
- CD70 (CD70 molecule)
- CIB1 (calcium and integrin binding 1)
- CRADD (CARD and death domain containing adaptor protein)
- DAB2IP (DAB2 interacting protein)
- DAXX (death domain associated protein)
- DDX3X (DEAD-box helicase 3 X-linked)
- DDX47 (DEAD-box helicase 47)
- DEDD (death effector domain containing)
- DEDD2 (death effector domain containing 2)
- DELE1 (DAP3 binding cell death enhancer 1)
- DIABLO (diablo IAP-binding mitochondrial protein)
- ERBB3 (erb-b2 receptor tyrosine kinase 3)
- FADD (Fas associated via death domain)
- FAS (Fas cell surface death receptor)
- FASLG (Fas ligand)
- FGFR3 (fibroblast growth factor receptor 3)
- G0S2 (G0/G1 switch 2)
- GABARAP (GABA type A receptor-associated protein)
- GSK3A (glycogen synthase kinase 3 alpha)
- GSK3B (glycogen synthase kinase 3 beta)
- HIPK1 (homeodomain interacting protein kinase 1)
- IFI27 (interferon alpha inducible protein 27)
- IFNG (interferon gamma)
- IL12A (interleukin 12A)
- IL4 (interleukin 4)
- IL6R (interleukin 6 receptor)
- INHBA (inhibin subunit beta A)
- ITGAV (integrin subunit alpha V)
- JAK2 (Janus kinase 2)
- MCL1 (MCL1 apoptosis regulator, BCL2 family member)
- MLLT11 (MLLT11 transcription factor 7 cofactor)
- MOAP1 (modulator of apoptosis 1)
- NGF (nerve growth factor)
- P2RX7 (purinergic receptor P2X 7)
- PDPK1 (3-phosphoinositide dependent protein kinase 1)
- RIPK1 (receptor interacting serine/threonine kinase 1)
- RNF41 (ring finger protein 41)
- SIVA1 (SIVA1 apoptosis inducing factor)
- SMAD3 (SMAD family member 3)
- SORT1 (sortilin 1)
- TGFB1 (transforming growth factor beta 1)
- TGFB2 (transforming growth factor beta 2)
- TLR3 (toll like receptor 3)
- TNF (tumor necrosis factor)
- TNFRSF10A (TNF receptor superfamily member 10a)
- TNFRSF10B (TNF receptor superfamily member 10b)
- TNFRSF1A (TNF receptor superfamily member 1A)
- TNFRSF1B (TNF receptor superfamily member 1B)
- TNFSF12 (TNF superfamily member 12)
- TRADD (TNFRSF1A associated via death domain)
